Organism: Rattus norvegicus
Source: Rat Genome Database disease ontology annotations
Evidence codes: ISO sequence orthology

Genes annotated directly (2):
- Bmpr1b (bone morphogenetic protein receptor type 1B): ISO from ClinVar PMID:25741868
- Cav1 (caveolin 1): ISO from OMIM; ISO from ClinVar PMID:22474227

Disease: primary pulmonary hypertension 3
Identifier: DOID:9007888
Synonyms: PPH3; Primary Pulmonary Hypertension, 3
Parent terms: is a primary pulmonary hypertension
